ZNF605 (zinc finger protein 605)
Homo sapiens, ChEA3 tissue library, lymphatic

Content: genes co-expressed with the factor in samples of this tissue

Co-expressed genes (300):
DET1, ARHGEF38, ZNF596, RP11-252A24.2, R3HDM2, ZNF383, ERCC4, KIF27, AC093642.5, PARGP1, CCDC180, ZNF345, SLC71A3P, CASP8AP2, CSNK1G1, TPTEP1, ZNF154, ZNF518A, RP11-504P24.3, POLR1HASP, TMEM191C, RP11-1023L17.1, ZNF765, HLA-L, GNRHR,
EIF4ENIF1, C2orf92, BRD3OS, RP11-43F13.1, FBXO24, PIGBOS1, LINC00680, ZC3H10, NKAPP1, SUGT1P2, GANC, CCDC200, SUGT1, ALG1L2, LRRC37BP1, ZNF785, ZNF718, FER1L5, PARG, BMS1P4, ARMH4, ACYP2, ZNF550, SMIM8, CTD-2666L21.1,
RP4-614O4.11, FDPSP7, AC009120.3, ANKRD20A5P, NBPF1, RPL23AP87, TIMM23B, RP1-283E3.4, DCP1A, CCDC150P1, TRGV1, CH17-472G23.2, RP11-128B16.5, ANKRD18CP, ZNF761, UBE2Q2P1, RP11-505K9.4, WASHC2EP, HSFY2, MRPS31P5, RP11-402G3.5, AC007875.2, DEFB109B, AC008132.13, RP11-111F5.5,
RP1-37E16.12, HCG22, MRPL35P3, RP11-58E21.1, CD99P1, PDZK1P1, CTD-2547E10.6, RP11-15H20.8, THTPA, RP11-343C2.7, AC005779.2, RP11-123K3.4, RP11-27I1.4, LINC00674, ZFP90, BMS1P2, ERVK3-1, BMS1P7, CTD-2313N18.7, CDIPTOSP, H2BC1, TRPC5OS, RNY4P13, TSSK1B, RFX4,
KCNJ13, RP11-402G3.3, FAM238A, TPTE2P2, AC092835.2, SMURF2P1, NSUN6, ZBTB45P1, GPR79P, OR7E126P, RP11-6B6.3, CXorf51B, AC096579.13, VPS11, PFN1P8, NBPF5P, PPP1R2B, PFN1P4, RNASE11, C16orf82, CATSPERZ, RP11-303G3.6, TUBA3C, GFOD3P, MRPL46,
RP5-937E21.8, MRPS31P4, AC213203.1, RP11-206L10.8, RP11-84A14.6, AC068279.3, RP11-382B18.5, ENPP7P1, DEFB109D, TRIM17, RBBP4P2, GS1-259H13.13, CAPN3, RP3-511B24.5, BRI3BP, RP11-262H14.11, RP11-574E24.3, RP3-465N24.5, SUGT1P1, PGBD4P3, STRIP1, CST13P, ADAM7, RP11-885B4.2, PDPK2P,
RP1-172N19.1, DNAAF4, TEX21P, SLC25A24P1, AC004381.8, SUGT1P3, CCDC179, XX-FW81066F1.2, TPTE, SMIM2, MIPEPP3, DCAF8L2, RP11-795F19.5, ZC3H6, ESRRAP2, UBE2Q2P2, TDH, CTB-161M19.2, PCBP2, LINC01347, RP1-302G2.5, HERC2P4, RP11-458D21.5, NOL12, HCG27,
JRK, STPG4, ANOS2P, TUBA3E, SDHAP1, RP11-453E17.3, PFN1P3, CFAP99, AC016582.2, OR7E47P, SUZ12P1, FUT4, LRRC7, TRIM26BP, RP11-141C7.2, AF011889.5, CSPG4P11, ATE1OSP, CWC15, NUPR2, FAM236A, OBI1, RP13-33H18.1, RP11-392E22.5, ERICH6,
RPS21P4, KIAA1614, LASP1NB, RPL23AP53, ROCK1, RP11-407P15.1, WHAMMP3, FIGNL2, EMG1, TAF1, RP11-73B2.6, RP11-343C2.9, NR2E3, WEE2, RP11-106M3.2, ABHD11, OR5BK1P, ZNF512, AC010547.9, KIZ, RP11-690I21.3, PPP1R2, CROCCP3, CCDC196, RP11-23J9.6,
WASHC2FP, AC130709.1, GTF2IP12, GLUD1P2, PDPK1, ZNF286B, PSPC1P1, PDXDC2P, CSPG4P5, HMGB3P20, PPP1R2P1, SPNS1, AC010980.2, RPSAP41, BMS1P3, RP11-643G16.4, ALX3, AC005154.7, CSPG4P10, GS1-600G8.4, BBOF1, CEP164P1, SCAMP1, PRIM2, RP4-533D7.3,
RP11-50E11.2, RP11-369J21.13, RP11-475I24.9, STXBP4, BMS1P1, BMS1, RPL23AP34, INCA1, RIOX1, RP11-495P10.10, SLC25A51, PDXDC1, MATN1, GS1-124K5.8, RP11-756A22.7, FAM161B, RP11-574K11.31, TMEM260, RP11-295P9.13, TRGV2, CERS6, CREB1, ABO, INHCAP, CCDC192,
RP11-1223D19.1, DUSP19, RP11-23J9.7, PAIP2, IFT70B, GCSHP3, NBDY, SRP54-AS1, LA16C-306E5.2, ZNF705EP, SERGEF, C10orf143, ZDHHC4, IQCH, E2F4, THUMPD3, RP11-322N21.2, RBM4B, RP4-777O23.3, MBLAC1, ALG14, SPDYE18, RP11-249L12.1, RP11-55J15.2, AGAP5
